Organism: Homo sapiens
Source: Human Protein Atlas

Genes (102):
- CD79A (CD79a molecule)
- FCRL5 (Fc receptor like 5)
- IGHA1 (immunoglobulin heavy constant alpha 1)
- IGHA2 (immunoglobulin heavy constant alpha 2 (A2m marker))
- IGHD (immunoglobulin heavy constant delta)
- IGHG1 (immunoglobulin heavy constant gamma 1 (G1m marker))
- IGHG2 (immunoglobulin heavy constant gamma 2 (G2m marker))
- IGHG3 (immunoglobulin heavy constant gamma 3 (G3m marker))
- IGHG4 (immunoglobulin heavy constant gamma 4 (G4m marker))
- IGHJ1 (immunoglobulin heavy joining 1)
- IGHJ3 (immunoglobulin heavy joining 3)
- IGHJ4 (immunoglobulin heavy joining 4)
- IGHJ5 (immunoglobulin heavy joining 5)
- IGHJ6 (immunoglobulin heavy joining 6)
- IGHM (immunoglobulin heavy constant mu)
- IGHV1-18 (immunoglobulin heavy variable 1-18)
- IGHV1-2 (immunoglobulin heavy variable 1-2)
- IGHV1-24 (immunoglobulin heavy variable 1-24)
- IGHV1-3 (immunoglobulin heavy variable 1-3)
- IGHV1-46 (immunoglobulin heavy variable 1-46)
- IGHV1-69D (immunoglobulin heavy variable 1-69D)
- IGHV2-5 (immunoglobulin heavy variable 2-5)
- IGHV2-70 (immunoglobulin heavy variable 2-70)
- IGHV3-11 (immunoglobulin heavy variable 3-11)
- IGHV3-13 (immunoglobulin heavy variable 3-13)
- IGHV3-15 (immunoglobulin heavy variable 3-15)
- IGHV3-20 (immunoglobulin heavy variable 3-20)
- IGHV3-21 (immunoglobulin heavy variable 3-21)
- IGHV3-23 (immunoglobulin heavy variable 3-23)
- IGHV3-30 (immunoglobulin heavy variable 3-30)
- IGHV3-33 (immunoglobulin heavy variable 3-33)
- IGHV3-43 (immunoglobulin heavy variable 3-43)
- IGHV3-48 (immunoglobulin heavy variable 3-48)
- IGHV3-49 (immunoglobulin heavy variable 3-49)
- IGHV3-53 (immunoglobulin heavy variable 3-53)
- IGHV3-64D (immunoglobulin heavy variable 3-64D)
- IGHV3-66 (immunoglobulin heavy variable 3-66)
- IGHV3-7 (immunoglobulin heavy variable 3-7)
- IGHV3-72 (immunoglobulin heavy variable 3-72)
- IGHV4-28 (immunoglobulin heavy variable 4-28)
- IGHV4-30-2 (immunoglobulin heavy variable 4-30-2)
- IGHV4-34 (immunoglobulin heavy variable 4-34)
- IGHV4-39 (immunoglobulin heavy variable 4-39)
- IGHV4-4 (immunoglobulin heavy variable 4-4)
- IGHV4-59 (immunoglobulin heavy variable 4-59)
- IGHV4-61 (immunoglobulin heavy variable 4-61)
- IGHV5-51 (immunoglobulin heavy variable 5-51)
- IGKC (immunoglobulin kappa constant)
- IGKJ1 (immunoglobulin kappa joining 1)
- IGKJ2 (immunoglobulin kappa joining 2)
- IGKJ3 (immunoglobulin kappa joining 3)
- IGKJ4 (immunoglobulin kappa joining 4)
- IGKJ5 (immunoglobulin kappa joining 5)
- IGKV1-12 (immunoglobulin kappa variable 1-12)
- IGKV1-16 (immunoglobulin kappa variable 1-16)
- IGKV1-17 (immunoglobulin kappa variable 1-17)
- IGKV1-27 (immunoglobulin kappa variable 1-27)
- IGKV1-33 (immunoglobulin kappa variable 1-33)
- IGKV1-39 (immunoglobulin kappa variable 1-39)
- IGKV1-5 (immunoglobulin kappa variable 1-5)
- IGKV1-6 (immunoglobulin kappa variable 1-6)
- IGKV1-9 (immunoglobulin kappa variable 1-9)
- IGKV1D-39 (immunoglobulin kappa variable 1D-39)
- IGKV1D-8 (immunoglobulin kappa variable 1D-8)
- IGKV2-28 (immunoglobulin kappa variable 2-28)
- IGKV2-30 (immunoglobulin kappa variable 2-30)
- IGKV3-11 (immunoglobulin kappa variable 3-11)
- IGKV3-15 (immunoglobulin kappa variable 3-15)
- IGKV3-20 (immunoglobulin kappa variable 3-20)
- IGKV3-7 (immunoglobulin kappa variable 3-7 (non-functional))
- IGKV3D-11 (immunoglobulin kappa variable 3D-11)
- IGKV3D-15 (immunoglobulin kappa variable 3D-15)
- IGKV3D-20 (immunoglobulin kappa variable 3D-20)
- IGKV4-1 (immunoglobulin kappa variable 4-1)
- IGLC1 (immunoglobulin lambda constant 1)
- IGLC2 (immunoglobulin lambda constant 2)
- IGLC3 (immunoglobulin lambda constant 3 (Kern-Oz+ marker))
- IGLC7 (immunoglobulin lambda constant 7)
- IGLJ1 (immunoglobulin lambda joining 1)
- IGLJ2 (immunoglobulin lambda joining 2)
- IGLJ3 (immunoglobulin lambda joining 3)
- IGLV1-40 (immunoglobulin lambda variable 1-40)
- IGLV1-44 (immunoglobulin lambda variable 1-44)
- IGLV1-47 (immunoglobulin lambda variable 1-47)
- IGLV1-51 (immunoglobulin lambda variable 1-51)
- IGLV2-11 (immunoglobulin lambda variable 2-11)
- IGLV2-14 (immunoglobulin lambda variable 2-14)
- IGLV2-23 (immunoglobulin lambda variable 2-23)
- IGLV2-8 (immunoglobulin lambda variable 2-8)
- IGLV3-1 (immunoglobulin lambda variable 3-1)
- IGLV3-10 (immunoglobulin lambda variable 3-10)
- IGLV3-19 (immunoglobulin lambda variable 3-19)
- IGLV3-21 (immunoglobulin lambda variable 3-21)
- IGLV3-25 (immunoglobulin lambda variable 3-25)
- IGLV3-27 (immunoglobulin lambda variable 3-27)
- IGLV3-9 (immunoglobulin lambda variable 3-9)
- IGLV4-60 (immunoglobulin lambda variable 4-60)
- IGLV4-69 (immunoglobulin lambda variable 4-69)
- IGLV6-57 (immunoglobulin lambda variable 6-57)
- IGLV7-46 (immunoglobulin lambda variable 7-46)
- JCHAIN (joining chain of multimeric IgA and IgM)
- MZB1 (marginal zone B and B1 cell specific protein)

Gene class: Skin - Plasma cells (cell type enriched in tissue)
